increased histone H3-K9 trimethylation at protein coding gene during vegetative growth
Schizosaccharomyces pombe, PomBase single-locus phenotype annotations

A cellular process phenotype observed in the vegetative growth phase of the life cycle in which trimethylation of lysine at position 9 of histone H3 in regions containing protein-coding genes occurs to a greater extent than normal.

Identifier: FYPO:0008326
Parent terms: is a increased histone H3-K9 trimethylation during vegetative growth

Genes whose perturbation gives this phenotype (1):
- raf1 (CLRC ubiquitin ligase complex WD repeat subunit Raf1/Dos1): raf1+ (wild_type, Overexpression, Chromatin immunoprecipitation experiment) PMID:41501458
